Organism: Homo sapiens
Source: Gene Ontology annotations
Aspect: biological process
Evidence codes: IBA biological aspect of ancestor; IEA electronic annotation; IMP mutant phenotype; ISS sequence or structural similarity

Genes annotated directly (4):
- RTTN (rotatin): involved in, IBA
- FOXJ1 (forkhead box J1): involved in, IMP PMID:31630787
- DZIP1 (DAZ interacting zinc finger protein 1): involved in, IMP PMID:32051257
- CCP110 (centriolar coiled-coil protein 110): involved in, ISS; IBA; IEA

GO term: ciliary basal body organization
A process that is carried out at the cellular level which results in the assembly, arrangement of constituent parts, or disassembly of a ciliary basal body, a short cylindrical array of microtubules and associated proteins found at the base of a eukaryotic cilium (also called flagellum).
Identifier: GO:0032053
Parent terms: is a microtubule organizing center organization; is a cilium organization
